microRNA set: GO0051716 cellular response to stimulus
Species: Homo sapiens
Database: miEAA, miRWalk GO mature

microRNAs (14):
- hsa-let-7b-5p
- hsa-miR-1228-3p
- hsa-miR-155-5p
- hsa-miR-16-5p
- hsa-miR-196a-5p
- hsa-miR-26b-5p
- hsa-miR-30a-5p
- hsa-miR-30b-5p
- hsa-miR-320a-3p
- hsa-miR-455-3p
- hsa-miR-615-3p
- hsa-miR-760
- hsa-miR-92a-3p
- hsa-miR-92b-3p
